lysosomal proton-transporting V-type ATPase complex
Mus musculus, Gene Ontology annotations

A proton-transporting two-sector ATPase complex found in the lysosomal membrane, where it acts as a proton pump to mediate acidification of the lysosomal lumen.

Identifier: GO:0046611
Synonyms: lysosomal hydrogen-translocating V-type ATPase complex
Parent terms: is a vacuolar proton-transporting V-type ATPase complex; part of lysosomal membrane
Child terms with annotated genes: lysosomal proton-transporting V-type ATPase, V1 domain (1)
Aspect: cellular component
Evidence codes: IDA direct assay; IEA electronic annotation; ISO sequence orthology; ISS sequence or structural similarity

Genes annotated directly (3):
- Spaar (small regulatory polypeptide of amino acid response): colocalizes with, ISS; IEA; ISO
- Atp6ap1 (ATPase, H+ transporting, lysosomal accessory protein 1): part of, IDA PMID:35197629; IEA; ISO
- Atp6v1e1 (ATPase, H+ transporting, lysosomal V1 subunit E1): part of, ISO

Genes annotated directly: part of, IEA; ISO (4):
Atp6v1d Atp6v0c Atp6v1a Atp6v0d1
